Organism: Homo sapiens
Source: Probes & Drugs

Targets (17):
- ALPL (alkaline phosphatase, biomineralization associated): biochemical pActivity 4.13
- AMPC: biochemical pActivity 5.0
- APAF1 (apoptotic peptidase activating factor 1): biochemical pActivity 4.68
- APP (amyloid beta precursor protein): biochemical pActivity 5.48
- BLM (BLM RecQ like helicase): biochemical pActivity 4.5
- FFP: biochemical pActivity 4.1
- GFER (growth factor, augmenter of liver regeneration): biochemical pActivity 6.28
- HTT (huntingtin): biochemical pActivity 5.7
- IAP: biochemical pActivity 5.81
- ITGAM (integrin subunit alpha M): biochemical pActivity 6.04
- ITGB2 (integrin subunit beta 2): biochemical pActivity 6.04
- KMT2A (lysine methyltransferase 2A): biochemical pActivity 4.45
- L3MBTL1 (L3MBTL histone methyl-lysine binding protein 1): biochemical pActivity 4.55
- MAPT (microtubule associated protein tau): biochemical pActivity 5.51
- MEN1 (menin 1): biochemical pActivity 5.85
- RORC (RAR related orphan receptor C): biochemical pActivity 5.65
- SKA: biochemical pActivity 5.67

Compound: ALAZANINE
